# negative regulation of ryanodine-sensitive calcium-release channel activity

Organism: Homo sapiens
Source: miEAA, miRPathDB GO Biological process mature

microRNAs (4):
hsa-let-7c-3p hsa-miR-1-3p hsa-miR-196b-5p hsa-miR-4260
